Vampyressa melissa: curated Gene Ontology annotations
Source: UniProt-GOA
Evidence codes: ISS sequence or structural similarity

mitochondrial inner membrane (cellular component, GO:0005743)
- MT-ND4L (NADH-ubiquinone oxidoreductase chain 4L): located in, ISS

respiratory chain complex I (cellular component, GO:0045271)
- MT-ND4L: part of, ISS

NADH dehydrogenase (ubiquinone) activity (molecular function, GO:0008137)
- MT-ND4L: enables, ISS
